Disease: primary biliary cholangitis
Species: Danio rerio
Database: Alliance of Genome Resources disease annotations
Description: A liver cirrhosis characterized by chronic and slow progressive destruction of intrahepatic bile ducts.
Identifier: DOID:12236
Synonyms: biliary cirrhosis; biliary liver cirrhosis; cholestatic cirrhosis; chronic nonsuppurative destructive cholangitis; obstructive liver cirrhosis; PBC
Parent terms: is a autoimmune disease of gastrointestinal tract; is a intrahepatic cholestasis; is a liver cirrhosis; is a primary immunodeficiency disease
Evidence codes: IEA electronic annotation

Associated genes (101):
- abca1a (ATP binding cassette subfamily A member 1a): marker via orthology, IEA based on ABCA1 (Hsa)
- abca1b (ATP binding cassette subfamily A member 1b): marker via orthology, IEA based on ABCA1 (Hsa)
- abcb4 (ATP binding cassette subfamily B member 4): implicated via orthology, IEA based on ABCB4 (Hsa)
- abcc2 (ATP binding cassette subfamily C member 2): marker via orthology, IEA based on Abcc2 (Rno)
- agt (angiotensinogen): marker via orthology, IEA based on Agt (Rno)
- alp3 (alkaline phosphatase 3): implicated via orthology, IEA based on PHO8 (Sce)
- alpi.1 (alkaline phosphatase, intestinal, tandem duplicate 1): implicated via orthology, IEA based on PHO8 (Sce)
- alpi.2 (alkaline phosphatase, intestinal, tandem duplicate 2): implicated via orthology, IEA based on PHO8 (Sce)
- ca2 (carbonic anhydrase 2): implicated via orthology, IEA based on CA2 (Hsa)
- cahz (carbonic anhydrase): implicated via orthology, IEA based on CA1 (Hsa), CA2 (Hsa)
- ccl35.1 (chemokine (C-C motif) ligand 35, duplicate 1): marker via orthology, IEA based on CCL5 (Hsa)
- ccl35.2 (chemokine (C-C motif) ligand 35, duplicate 2): marker via orthology, IEA based on CCL5 (Hsa)
- ccn2a (cellular communication network factor 2a): marker via orthology, IEA based on Ccn2 (Rno)
- cd28 (CD28 molecule): implicated via orthology, IEA based on CTLA4 (Hsa)
- cd68 (CD68 molecule): marker via orthology, IEA based on CD68 (Hsa)
- cdkn1a (cyclin dependent kinase inhibitor 1A): marker via orthology, IEA based on CDKN1A (Hsa)
- col1a1a (collagen, type I, alpha 1a): marker via orthology, IEA based on Col1a1 (Rno)
- col1a1b (collagen, type I, alpha 1b): marker via orthology, IEA based on Col1a1 (Rno)
- cpeb1a (cytoplasmic polyadenylation element binding protein 1a): marker via orthology, IEA based on Cpeb1 (Rno)
- cpeb1b (cytoplasmic polyadenylation element binding protein 1b): marker via orthology, IEA based on Cpeb1 (Rno)
- cpeb4a (cytoplasmic polyadenylation element binding protein 4a): marker via orthology, IEA based on CPEB4 (Hsa)
- cpeb4b (cytoplasmic polyadenylation element binding protein 4b): marker via orthology, IEA based on CPEB4 (Hsa)
- cxcl8a (C-X-C motif chemokine ligand 8a): marker via orthology, IEA based on CXCL8 (Hsa)
- cxcl8b.1 (C-X-C motif chemokine ligand 8b, tandem duplicate 1): marker via orthology, IEA based on CXCL8 (Hsa)
- cxcl8b.3 (C-X-C motif chemokine ligand 8b, tandem duplicate 3): marker via orthology, IEA based on CXCL8 (Hsa)
- dag1 (dystroglycan 1): marker via orthology, IEA based on Dag1 (Rno)
- dnase1 (deoxyribonuclease I): marker via orthology, IEA based on DNASE1 (Hsa)
- dre-mir-21-1 (microRNA 21-1): marker via orthology, IEA based on MIR21 (Hsa)
- dre-mir-21-2 (microRNA 21-2): marker via orthology, IEA based on MIR21 (Hsa)
- entpd2a.1 (ectonucleoside triphosphate diphosphohydrolase 2a, tandem duplicate 1): marker via orthology, IEA based on ENTPD2 (Hsa)
- entpd2a.2 (ectonucleoside triphosphate diphosphohydrolase 2a, tandem duplicate 2): marker via orthology, IEA based on ENTPD2 (Hsa)
- entpd2b (ectonucleoside triphosphate diphosphohydrolase 2b): marker via orthology, IEA based on ENTPD2 (Hsa)
- fas (Fas cell surface death receptor): marker via orthology, IEA based on FAS (Hsa)
- foxp3a (forkhead box P3a): marker via orthology, IEA based on FOXP3 (Hsa)
- foxp3b (forkhead box P3b): marker via orthology, IEA based on FOXP3 (Hsa)
- hamp (hepcidin antimicrobial peptide): marker via orthology, IEA based on HAMP (Hsa), Hamp (Rno)
- hhip (hedgehog interacting protein): marker via orthology, IEA based on Hhip (Rno)
- hmox1a (heme oxygenase 1a): marker via orthology, IEA based on Hmox1 (Rno)
- icam3 (intercellular adhesion molecule 3): marker via orthology, IEA based on ICAM1 (Hsa)
- ifng1 (interferon gamma 1): marker via orthology, IEA based on IFNG (Hsa)
- ifng1r (interferon gamma related): marker via orthology, IEA based on IFNG (Hsa)
- ifnlr1 (interferon lambda receptor 1): marker via orthology, IEA based on Il10ra (Rno)
- il10 (interleukin 10): marker via orthology, IEA based on IL10 (Hsa)
- il10ra (interleukin 10 receptor subunit alpha): marker via orthology, IEA based on Il10ra (Rno)
- il12a (interleukin 12a): implicated via orthology, IEA based on IL12A (Hsa)
- il12rb1 (interleukin 12 receptor subunit beta 1): marker via orthology, IEA based on IL12RB1 (Hsa), Il12rb1 (Rno)
- il1b (interleukin 1, beta): marker via orthology, IEA based on IL1B (Hsa)
- il6 (interleukin 6 (interferon, beta 2)): marker via orthology, IEA based on IL6 (Hsa)
- jak2a (Janus kinase 2a): implicated via orthology, IEA based on Jak2 (Rno)
- jak2b (Janus kinase 2b): implicated via orthology, IEA based on Jak2 (Rno)
- krt18a.1 (keratin 18a, tandem duplicate 1): marker via orthology, IEA based on KRT18 (Hsa)
- krt18a.2 (keratin 18a, tandem duplicate 2): marker via orthology, IEA based on KRT18 (Hsa)
- krt18b (keratin 18b): marker via orthology, IEA based on KRT18 (Hsa)
- lbr (lamin B receptor): implicated via orthology, IEA based on LBR (Hsa)
- lepa (leptin a): marker via orthology, IEA based on LEP (Hsa)
- lepb (leptin b): marker via orthology, IEA based on LEP (Hsa)
- lepr (leptin receptor): marker via orthology, IEA based on LEPR (Hsa)
- map3k14a (mitogen-activated protein kinase kinase kinase 14a): implicated via orthology, IEA based on Map3k14 (Mmu)
- mhc2daa (major histocompatibility complex class II DAA gene): implicated via orthology, IEA based on HLA-DQA1 (Hsa)
- mhc2dga (major histocompatibility complex class II DGA gene): implicated via orthology, IEA based on HLA-DQA1 (Hsa)
- mir223 (microRNA 223): marker via orthology, IEA based on MIR223 (Hsa)
- mmp13b (matrix metallopeptidase 13b): marker via orthology, IEA based on Mmp13 (Rno)
- mmp2 (matrix metallopeptidase 2): marker via orthology, IEA based on Mmp2 (Rno)
- mmp30 (matrix metallopeptidase 30): marker via orthology, IEA based on Mmp3 (Rno)
- mmp9 (matrix metallopeptidase 9): marker via orthology, IEA based on Mmp9 (Rno)
- msna (moesin a): implicated via orthology, IEA based on Msn (Rno)
- muc2.1 (mucin 2.1): marker via orthology, IEA based on MUC2 (Hsa)
- nos2a (nitric oxide synthase 2a, inducible): marker via orthology, IEA based on Nos2 (Rno)
- nos2b (nitric oxide synthase 2b, inducible): marker via orthology, IEA based on Nos2 (Rno)
- nr1h4 (nuclear receptor subfamily 1, group H, member 4): marker via orthology, IEA based on NR1H4 (Hsa)
- nr3c1 (nuclear receptor subfamily 3, group C, member 1 (glucocorticoid receptor)): marker via orthology, IEA based on NR3C1 (Hsa)
- nup62l (nucleoporin 62 like): implicated via orthology, IEA based on NUP62 (Hsa)
- pde5ab (phosphodiesterase 5A, cGMP-specific, b): implicated via orthology, IEA based on Pde5a (Rno)
- ppargc1a (peroxisome proliferator-activated receptor gamma, coactivator 1 alpha): marker via orthology, IEA based on Ppargc1a (Rno)
- rela (RELA proto-oncogene, NF-kB subunit a): marker via orthology, IEA based on RELA (Hsa)
- ren (renin): marker via orthology, IEA based on Ren (Rno)
- rhoaa (ras homolog gene family, member Aa): marker via orthology, IEA based on Rhoa (Rno)
- rhoab (ras homolog gene family, member Ab): marker via orthology, IEA based on Rhoa (Rno)
- rhoac (ras homolog gene family, member Ac): marker via orthology, IEA based on Rhoa (Rno)
- rhoca (ras homolog family member Ca): marker via orthology, IEA based on Rhoa (Rno)
- rhocb (ras homolog family member Cb): marker via orthology, IEA based on Rhoa (Rno)
- rock2a (rho-associated, coiled-coil containing protein kinase 2a): marker via orthology, IEA based on Rock2 (Rno)
- rps6kb1a (ribosomal protein S6 kinase B1a): marker via orthology, IEA based on Rps6kb1 (Rno)
- rps6kb1b (ribosomal protein S6 kinase B1b): marker via orthology, IEA based on Rps6kb1 (Rno)
- sele (selectin E): marker via orthology, IEA based on SELL (Hsa)
- si:busm1-194e12.8 (si:busm1-194e12.8): implicated via orthology, IEA based on HLA-DQA1 (Hsa)
- slco1c1 (solute carrier organic anion transporter family, member 1C1): marker via orthology, IEA based on Slco1c1 (Rno)
- slco1e1 (solute carrier organic anion transporter family, member 1E1): marker via orthology, IEA based on Slco1a1 (Rno)
- sod2 (superoxide dismutase 2, mitochondrial): marker via orthology, IEA based on SOD2 (Hsa)
- stat4 (signal transducer and activator of transcription 4): implicated via orthology, IEA based on STAT4 (Hsa)
- tlr9 (toll-like receptor 9): marker via orthology, IEA based on TLR9 (Hsa)
- tnfa (tumor necrosis factor a (TNF superfamily, member 2)): marker via orthology, IEA based on TNF (Hsa)
- tnfb (tumor necrosis factor b (TNF superfamily, member 2)): marker via orthology, IEA based on TNF (Hsa)
- utp4 (UTP4 small subunit processome component): implicated via orthology, IEA based on UTP4 (Hsa)
- vdra (vitamin D receptor a): implicated via orthology, IEA based on VDR (Hsa)
- vdrb (vitamin D receptor b): implicated via orthology, IEA based on VDR (Hsa)
- vegfaa (vascular endothelial growth factor Aa): marker via orthology, IEA based on VEGFA (Hsa), Vegfa (Rno)
- vegfab (vascular endothelial growth factor Ab): marker via orthology, IEA based on VEGFA (Hsa), Vegfa (Rno)
- zc3h12ab (zinc finger CCCH-type containing 12Ab): implicated via orthology, IEA based on Zc3h12a (Mmu)
- zgc:123107 (zgc:123107): implicated via orthology, IEA based on HLA-DQA1 (Hsa)
- zmp:0000001127 (zmp:0000001127): implicated via orthology, IEA based on IL12A (Hsa)
